famotidine
Homo sapiens, DrugCentral

Targets (17):
- CA13 (carbonic anhydrase 13): pKi 6.77; enzyme
- CA6 (carbonic anhydrase 6): pKi 7.01; enzyme
- SLC22A3 (solute carrier family 22 member 3): pIC50 4.97; transporter
- SLC22A2 (solute carrier family 22 member 2): pIC50 4.44; transporter
- CA5A (carbonic anhydrase 5A): pKi 5.84; enzyme
- CA5B (carbonic anhydrase 5B): pKi 5.27; enzyme
- CA14 (carbonic anhydrase 14): pKi 6.17; enzyme
- SLC47A2 (solute carrier family 47 member 2): pIC50 4.44; transporter
- SLC47A1 (solute carrier family 47 member 1): pIC50 6.12; transporter
- HSP90AA1 (heat shock protein 90 alpha family class A member 1): pIC50 5.304; cytosolic other
- CA7 (carbonic anhydrase 7): pKi 8.52; enzyme
- CA2 (carbonic anhydrase 2): pKi 7.24; enzyme
- CA12 (carbonic anhydrase 12): pKi 7.34; enzyme
- CA4 (carbonic anhydrase 4): pKi 6.03; enzyme
- CA1 (carbonic anhydrase 1): pKi 6.04; enzyme
- HRH2 (histamine receptor H2): antagonist; mechanism of action; pKd 7.93; gpcr
- CA9 (carbonic anhydrase 9): pKi 6.9; enzyme
